Myelinating stem cell, Brain
Mus musculus, CellMarker 2.0

Papers: Transcriptional profiling of mouse peripheral nerves to the single-cell level to build a sciatic nerve ATlas (SNAT). eLife 2021 (PMID 33890853)
Tissue: Brain
Condition: normal

Marker genes (3):
- Mpz (myelin protein zero): experiment (PMID 33890853)
- Ncmap (noncompact myelin associated protein): experiment (PMID 33890853)
- Mbp (myelin basic protein): experiment (PMID 33890853)
